# ERG (ETS transcription factor ERG)

Organism: Homo sapiens
Source: ChEA3 tissue library, skin
Content: genes co-expressed with the factor in samples of this tissue

Co-expressed genes (300):
CDH5, PECAM1, BCL6B, ESAM, ECSCR, TIE1, ROBO4, GRAP, GIMAP1-GIMAP5, PTPRB, GIMAP8, SH2D3C, CD34, DIPK2B, VWFP1, VWF, MFNG, GJA4, PDE2A, RAMP2, EGFL7, MMRN1, RELN, SOX17, BMP6,
LMO2, SEMA3G, ICAM2, SELP, ADGRF5, GIMAP4, CD93, HHIP, CLDN5, CALCRL, APLN, GIMAP7, GPR146, FGD5, PDGFB, EXOC3L1, ANGPT2, FLT4, CCM2L, GIMAP6, TM4SF18, CETP, EFEMP1, SOX18, PLSCR4,
PROX1, TMEM235, GIMAP5, CAMK1D, CAVIN2, GPIHBP1, ABCA4, MMRN2, PCDH12, MYZAP, DYSF, RAMP3, HID1, COX4I2, EMCN, TAL1, C1orf115, FAM124B, AIF1, RP11-927P21.12, LGALS9, TMEM88, MYLK2, AC112198.1, PIK3R6,
CD300LB, S1PR1, PKHD1L1, MYCT1, LHX6, PTPRE, SHC2, NOS3, DDX43P1, TSPAN12, CDK2AP2P2, GAB1, RP11-632K20.6, ALPK3, PABPC1P6, MTND5P32, RFPL4A, ESM1, NPBWR2, GASK1B, FLI1, EFCAB8, GABRB2, PALMD, TGFB3,
FAM74A3, KCNC3, SHE, SERPINA11, PRSS29P, ZSWIM5, RP11-216M21.1, TMEM273, THEM7P, EDN1, CLEC4GP1, IGKV1D-37, PPDPFL, AC079780.3, RP11-203M5.6, LINGO4, FABP4, TNFSF10, PLXDC2, TXNDC5, OPN4, OPN1LW, BEND3P2, OR52U1P, TLL1,
CTC-260E6.7, NXPE2P1, HCRTR1, OR51E1, TSPY8, TLR9, CX3CR1, AOX3P, CBLN2, AFF2, AC079325.6, NTRK2, RP11-147B8.4, DMP1, PGBD4P1, PABPC1P8, ELAPOR2, TBATA, GP9, SBK3, AC136616.3, AC130360.7, CAPNS1P1, CTC-422A18.1, KCNA1,
FOXI2, AC005626.3, CTC-369M3.1, KCTD12, RP11-432M8.5, AP000889.1, CD177P1, RP1-13D10.2, SIGLEC17P, KRTAP29-1, MTCYBP24, RP11-529A4.12, GPR152, KLF2P3, RP11-548K12.5, ADGRF5P2, AL023875.1, AP005242.1, LCNL1, OR2A12, SIGLECL1, USP17L11, TTTY25P, IGHV1OR16-1, RP11-386M24.5,
SERF1AP1, AC017028.1, RP11-81A1.8, MTND4P2, TNP2, OR2M5, PROP1, IRF5P1, WASF1P1, AC018865.5, KRTAP10-5, SPAG11A, C7orf33, WFDC9, TSPY13P, CTD-2358C21.2, UBQLN1P1, ASB10, COX6B1P2, CTA-369K23.1, IGHD3-16, RP11-478C6.1, RP11-232A1.2, ENPP7P9, TRPC6P1,
IL31, PRR23D1, RP4-630C24.1, TSPY1, AC016696.1, RPS12P10, RP11-88L20.1, CLUHP1, RP11-597A11.3, REG3A, RP11-688D15.2, OR8I1P, RTP1, MMP26, CEACAM20, BMX, RP5-1014O16.9, RP5-1014O16.1, GOLGA8Q, TRBV15, RBMY2XP, RP11-747H12.1, SAGE4P, OPALIN, RP11-756P10.1,
RP11-294C11.7, OR2T7, SIX6, RP11-1379J22.7, VENTXP7, HBBP1, RP11-627K11.5, KCNK10, CELA1, CACNG3, RP11-131M6.3, MEP1AP4, FGF21, GS1-388B5.5, ZNF847P, MARK2P14, SLC25A20P1, AC026369.1, RP11-665E10.1, AC026150.6, HEATR9, CRIPTOP5, IMMP1LP3, OR5J1P, RP5-1025A1.2,
ARAFP1, AF146191.8, MRPS16P2, FEM1AP4, MTCO1P30, RP11-1236K1.8, FKBP4P8, OR4A13P, MTCO1P52, REG1A, RP11-8L8.1, FAM197Y4, OR10C1, TRPC7, RP11-775E10.1, ARHGEF15, OR10D5P, GPR139, RP11-399L7.3, SRMP1, RP11-14I2.2, RP11-310K10.1, RP11-598O8.1, CEACAMP5, MPEG1,
TKTL2, RP11-632K21.6, PRR23D2, OR13A1, OR5B2, OR8K2P, OR5G1P, RP11-12A20.8, DLGAP2, OR2L9P, Z95704.3, RP11-438O11.1, CNBD1, MTCO2P32, HTR3C, MOXD2P, RP11-393N21.1, RHO, LRRC70, RP11-404G16.2, RPL6P5, OR8D4, CTD-2557P19.4, TSPY11P, IGKV2-23
